Organism: Mus musculus
Source: Alliance of Genome Resources curated wild-type expression
Aspect: anatomical structure

Genes expressed here (22):
- Epha5 (Eph receptor A5): (TS14, knock-in reporter) PMID:19326470
- Nog (noggin): (TS15, RNA in situ) PMID:8575293
- Fgf15 (fibroblast growth factor 15): (TS15, RNA in situ) PMID:11922976
- Mtcl1 (microtubule crosslinking factor 1): (TS15, RNA in situ) PMID:14613977
- Foxn4 (forkhead box N4): (TS16, RNA in situ) PMID:11520680
- Fgf8 (fibroblast growth factor 8): (TS15, RNA in situ) PMID:7768185
- Necab2 (N-terminal EF-hand calcium binding protein 2): (TS13, RNA in situ) PMID:11641222
- Grem1 (gremlin 1, DAN family BMP antagonist): (TS15, RNA in situ) PMID:10208746
- Robo3 (roundabout guidance receptor 3): (TS15, RNA in situ) PMID:14678835
- Fgfr3 (fibroblast growth factor receptor 3): (TS13, RNA in situ) PMID:12361972; (TS15, RNA in situ) PMID:12361972
- Wnt2b (wingless-type MMTV integration siteWNT): (TS15, RNA in situ) PMID:9545553
- Hsf2 (heat shock factor 2): (TS15, RNA in situ) PMID:9122205
- Bmp7 (bone morphogenetic protein 7): (TS14, RNA in situ) PMID:19393343
- Wnt1 (WNT family member 1): (TS14, RNA in situ) PMID:11823447
- Dbx1 (developing brain homeobox 1): (TS15, RNA in situ) PMID:12361972
- Rhbdl3 (rhomboid like 3): (TS15, RNA in situ) PMID:11900977; (TS16, RNA in situ) PMID:11900977; 1 more
- Fstl1 (follistatin-like 1): (TS15, RNA in situ) PMID:19595790
- Rspo1 (R-spondin 1): (TS15, RNA in situ) PMID:17035101; (TS16, RNA in situ) PMID:14732490; 1 more
- Fgfr2 (fibroblast growth factor receptor 2): (TS14, RNA in situ) PMID:12361972
- Mafb (MAF bZIP transcription factor B): (TS15, RNA in situ) PMID:9895323; (TS14, RNA in situ) PMID:9895323; 1 more
- Crabp1 (cellular retinoic acid binding protein I): (TS14, immunohistochemistry) PMID:1351399; (TS16, immunohistochemistry) PMID:1966832; 2 more
- Pcp4l1 (Purkinje cell protein 4-like 1): (TS15, RNA in situ) PMID:15053978

Structure: future midbrain roof plate
Identifier: EMAPA:16285
Parent terms: is a future brain roof plate; part of future midbrain
